Gene set: ppl
Organism: Homo sapiens
Source: Harmonizome dataset GeneRIF Biological Term Annotations
Set type: biological term
Association: gene-biological term associations from literature-supported statements describing functions of genes
Measurement: association by literature curation
periplakin. The protein encoded by this gene is a component of desmosomes and of the epidermal cornified envelope in keratinocytes. The N-terminal domain of this protein interacts with the plasma membrane and its C-terminus interacts with intermediate filaments. Through its rod domain, this protein forms complexes with envoplakin. This protein may serve as a link between the cornified envelope and desmosomes as well as intermediate filaments. AKT1/PKB, a protein kinase mediating a variety of cell growth and survival signaling processes, is reported to interact with this protein, suggesting a possible role for this protein as a localization signal in AKT1-mediated signaling. [provided by RefSeq, Jul 2008] (NCBI Entrez Gene Database, 5493)

Genes (2):
- FCGR1A (Fc gamma receptor Ia)
- PPL (periplakin)
